proteasome regulatory particle assembly
Arabidopsis thaliana, Gene Ontology annotations

The aggregation, arrangement and bonding together of a mature, active proteasome regulatory particle complex.

Identifier: GO:0070682
Synonyms: proteasome regulatory complex assembly
Parent terms: is a proteasome assembly
Aspect: biological process
Evidence codes: IBA biological aspect of ancestor; IEA electronic annotation

Genes annotated directly (1):
- AT5G57950 (26S proteasome regulatory subunit): involved in, IEA; IBA
